Transcription factor: HB-7 (AT2G46680) (part 2 of 3)
Species: Arabidopsis thaliana
Database: AGRIS AtRegNet

DAP-seq targets, PMID 27203113, continued:
NUP1, I-2, NUDX13, AT2G11610, AT1G03400, AT3G55580, TCP11, AT2G20010, NAC075, AT2G30660, AT1G04800, AT2G07042, AT4G32750, AT2G36550, AT1G11380, FIP1, SVL2, BZIP61, AT4G13710, MYB12, MDAR1, RPN8A, AXR3, CUL2, RRA3,
QWRF2, AT4G16220, TAAC, AT5G48175, AT1G65481, AT5G64030, AT4G39955, AT1G14688, AT2G48030, AT5G35130, AT4G16610, BGAL5, AT1G26680, AT5G65880, AT2G15510, SVR7, HOL2, ZEU1, AT5G38100, MIR169i, CAM1, AT1G08440, ARI14, AT1G68380, SAH7,
WNK4, AT1G45545, AT2G31560, RABC2b, BGLU25, AT3G60520, emb1513, LBD38, RHA1A, AT1G22065, AT3G30187, AT3G60200, AGL62, PYL5, AT1G36140, AT1G53635, AT1G65180, TLP1, SQE2, TET3, AT1G69480, AT4G06595, LSU3, AT4G30760, AT3G22690,
DPA4, AT1G21560, AT2G17680, BEE2, AT3G18777, WRKY71, UCP2, AT3G29740, AT3G14395, ZW18, AT5G24557, ERMO2, AT2G45820, AT1G75060, CYP79C2, AT1G32680, AT1G75890, AT1G69860, scpl50, AT1G34640, AT3G43820, AT1G34160, AT3G01190, AT5G65130, RIK,
AT4G20250, AT1G33475, PSF1, PCME, AT4G06525, AT1G50100, MYB119, AT4G34540, PAR1, AT1G28570, AT3G13480, AT5G05650, AT1G34530, AT1G33200, AT2G38520, ACS6, LUL3, AT3G28670, TOZ, OPT6, CIPK9, AUR2, AT5G63170, AGL17, YUC9,
DHDPS2, AT5G20550, TRM21, CSK, HOL1, AT3G49450, AT1G55360, AT1G33320, WRKY62, AT3G56880, NAC090, ABCC1, AGL95, AT2G37830, UND, KEA5, NTM1, AAO2, BS1, AT3G44710, AT5G10850, LSH2, AT1G16020, PRE1, AT3G18940,
AT2G34670, JP630, AT3G04590, NPGR2, AT5G42223, AT3G29375, AT4G13442, AT1G30030, FRO3, UNE12, COB, AT3G14920, EXL2, AT3G42460, AGL99, PAO4, EPF2, AT2G30670, AT3G22961, NAGK, AT5G59930, AT5G48570, AT1G54010, TO1, MIR776,
AT3G24420, AT5G22840, EM1, CYP90D1, AT5G27095, CcdA, AT4G08108, AT3G43950, CK1, AT5G10340, TH8, ANL2, AT3G01930, AT2G19100, AAP8, AT3G49310, PRXR1, ASPG1, DOF2.4, AT5G12850, AT2G17340, AT4G33730, EMB3114, AT3G30250, AT5G15010,
ACA10, FMA, AT5G50310, AT1G69520, AT5G06270, MIR156c, NOGC1, AT3G07870, TBL39, AT1G05650, AT4G35837, AT2G11600, SBT3.3, ACS5, AT5G22390, AT4G35150, AT1G23220, AT3G19810, ACR11, AT3G48400, EER4, TBL33, AT5G35914, XLG1, AT5G51510,
AT5G62820, CRK4, cpHsc70-2, AT2G42780, AT2G38890, RALFL30, AT2G45040, AT5G40040, AT3G07670, AT5G03830, AT3G22845, AT2G03955, XYP2, AT5G44060, AT5G45500, MYBC1, AT4G29905, AT3G24040, EMF1, MDO1, AT1G31990, AT5G08391, XF1, AT1G31690, AT1G10490,
CYCD4;1, AT3G10040, ZFP1, AT5G66960, AT4G26550, AT3G43358, AT2G21230, CIPK17, AT5G38810, AT5G35570, SRF7, AT3G43840, AT4G20000, AT5G60980, AT5G13430, AT1G13160, AT4G33640, AT3G33004, PGM3, AT3G42316, AT5G39480, AT3G32383, HCF107, AT2G33847, Cand8,
EMB3108, AT5G16030, AT1G33360, CHX25, NAC1, PSAH-1, MLP-300B, MYB92, AT2G36500, TCP-1, GB2, AT5G40640, AT1G43330, MUB1, AT1G61480, AT5G28523, AT4G03873, AT3G30245, AT4G08790, AT4G13730, AT4G30600, AT2G20250, AT3G61260, AT1G76640, GLR2,
EXP26, AIL7, PSK3, AT4G37550, AT5G48680, ERD3, CYP71B16, AT3G45690, AT3G32966, AT3G17190, FLA3, AT5G43870, UNE5, AT2G17295, AT3G45851, AT1G70990, AT2G21300, AT3G55940, AT3G32385, AT2G18890, AT3G29255, AT1G33900, AT5G08690, AT3G44215, PDLP7,
FCA, AT5G47550, AT4G05632, AT2G24692, AT1G67340, AT2G23200, NLP1, GPRI1, NIP5;1, ATL3, AT5G06400, AT1G13550, scpl10, AT1G16858, AT5G38760, AT5G17610, AT3G50640, AT2G02700, AT1G31040, AT1G68860, AP4.3A, AT1G43020, HCF153, AT2G03940, AT1G07650,
AT4G18850, AT1G66710, AT2G23840, MSH5, AT5G22450, TIF3C2, AT4G23460, AT2G46580, AT1G71870, NAC052, MO1, AT4G08033, SAUR24, AT5G56710, TUB8, ASP1, CYSC1, RALFL7, MLO2, RKD1, HEB2, AT5G27430, AT4G16765, AT4G08330, AT1G68670,
ECS1, AT1G26500, AT1G03390, AT1G45230, ABCG29, AT1G21070, EMB2016, TADA, FAF4, AT1G59660, PPC2, AT5G01660, AT1G23330, AT1G47540, AT1G20500, AT3G53360, CYP78A8, AT4G16190, DELTA-TIP, AT3G57210, AT4G13210, MIR158b, AT2G21560, AT1G70470, CML11,
NAP1;2, AT2G05801, AT5G14940, AT5G48412, MCM3, NIC3, ARI10, AT5G52430, AOP1, AT3G27800, MYBR1, AT5G32440, FBH2, AT2G12680, LAG13, SWEET1, AT4G09170, AT3G61400, RALFL9, ACC2, AT1G08890, MIR156d, AT1G54120, AT3G59320, AT2G32430,
AT2G30105, AT3G14880, GID1B, AT3G12710, BETA-UP, AT1G11410, AT5G56865, AT2G32487, AT3G04350, NF-YB13, AT3G24216, AT4G23000, emb1220, CYP715A1, HR1, AT4G18840, ABCG38, MSH3, AT4G33985, AT2G40720, FRL2, AT1G51540, ABC4, AT4G17765, AT4G09120,
CYP706A1, MT2A, AT5G50100, AT4G04650, FLA1, CYCA1;1, AT5G52055, LSH1, CPZ, AT3G61810, AT5G65360, AT5G59460, CW7, AT1G52190, AT2G39710, KMS1, SAUR9, AT1G77270, AT1G31319, APR1, AT5G44230, CYP710A2, AT3G44245, AT1G76880, AT1G33860,
AT1G18340, KNAT6, EHD2, AT3G30610, NSP4, AT1G29620, LACS3, ICE1, AT3G28153, AT3G04010, GLIP3, AT5G19095, AT2G07215, AT3G07565, AT2G27130, AT3G50695, MEE3, AT2G27630, AT1G76590, IAA8, NEK3, AT4G19780, AT2G34185, GLDP1, CSLA11,
AT1G73530, YSL6, AT2G43850, AT5G38383, AT3G16650, MPK15, PLAT1, RAN4, AT3G62280, YUC11, EOL1, AT1G49900, UBC6, AT4G20470, TCP20, RLP35, AT5G02330, AT5G53790, XTH31, MAPKKK15, AT2G03930, CYTC-1, EMB3120, AT5G55270, LON4,
AT1G76965, AT1G72420, UBC23, AT1G48660, PC-MYB1, YUC1, CAM2, MAP1C, AT3G12835, AT5G02350, AT2G11778, TPPD, ABCG1, CEP2, HKL1, AT2G02630, AT1G64100, AT1G62770, AT5G16590, AT1G29270, AT5G42930, AT1G33813, AT1G42710, AT2G40130, AT2G20420,
MEE59, AT2G26240, GSL1, TAO1, AT1G16550, AT1G05835, RSZ22a, ZCF37, AT3G49930, AT3G43175, MAPKKK14, POLA3, CSN5B, PGGT-I, AT1G35920, AT5G49370, RLP21, AT2G26370, AT4G01280, GTR1, AT1G14686, AT5G24313, TOP6B, AT1G65000, HSP70T-2,
GN, AT1G37999, AT2G14630, AT2G38100, AT3G60440, AT2G01250, AT3G10595, GYRA, UMAMIT3, AT1G57770, U6-1, AT5G57035, RFI2, XPO1A, AT1G78280, AT3G43280, AT5G48860, MES14, cPT6, AT5G17180, PPD6, AT3G06160, AT3G52565, GLP4, TRM23,
AT5G26630, AT1G26370, ATX2, AT5G17570, AT3G27390, SKB1, AT5G37790, HP6, AT3G45245, AT5G44350, BAP1, AT5G44040, AT1G70420, AT2G21720, CAN, AT5G42940, AT5G12900, AT2G07160, SK21, AAE17, AT5G38386, AT5G10190, RLP30, AT5G07420, AT2G31740,
Z-ISO, AT2G22750, SRF3, PRXIIF, HDA15, AT1G68770, BGLU36, PIP3, MLP28, AT5G51740, AT1G27300, KT5, AT3G22436, BIN2, AT5G38005, UGT72E3, AT3G15470, NFU5, AT2G33430, APT3, SBP3, AT5G47160, CRK39, AT3G19940, NF-YA4,
AT5G43450, AT5G06730, AT5G20030, LOX5, DOF4.4, RHA3A, GPT2, LCR61, AT5G30584, AT3G10970, AT3G28850, AT1G69660, TIFY8, AT1G72200, AT1G62870, AT1G73480, PVA12, AT5G54790, AT5G54130, ACT11, AT5G57625, AT4G09880, AT1G11200, AT4G22320, MDP40,
AT1G21580, AT1G66440, GA3OX1, LCR69, ARF9, AT2G01840, AT5G21080, OFP13, AT1G13970, AT5G40680, AT1G64385, AT1G36910, AT5G41950, AT1G08592, PUM4, AT5G65320, AT3G26511, MIR396b, AT5G59080, ARABIDILLO-2, AT2G36600, AT1G02270, SYP131, AT4G19970, CLC-C,
HVA22H, AT5G55660, DAR6, MIR169j, AT4G16490, AT3G22250, AT5G48560, AT5G13181, LECRKA4.2, AT2G30060, ELI3-1, AT5G14105, AT1G62760, CIPK1, AT4G01533, AT3G46860, AT3G07500, AT2G37130, AT5G10420, AT1G77700, AT3G29050, AT4G20920, AT3G51950, AT5G20130, CHR8,
AT3G44830, ESC, AT5G56890, AT2G10253, ENT6, AT2G22335, AT3G15710, HB2, AT4G07945, MED8, AT5G66260, BGLU9, AT1G79010, AT3G14540, AOP2, AT5G53048, SK20, LCR32, AT2G14730, AT1G22510, AT4G30662, AT2G44798, AT3G55252, AT1G11185, AT3G51720,
AT4G02733, AAP6, PYK10, SARK, ZIP1, WRKY27, AT5G27820, AT2G32380, AT1G65483, AT5G24180, AT1G62863, AT5G61340, AT4G03020, AT3G57072, AT5G37474, AT4G28830, KP1, AT1G31670, AT4G29200, GAE4, AT5G46900, AT3G28915, AT3G42542, XRI1, AT5G07810,
AT3G14340, RABG3d, AT4G16710, AT4G31070, AT5G28937, AT2G40640, emb1997, PAP16, PSK4, AFH14, AT1G23030, AT2G03110, AT4G32510, AT5G07730, AT1G32390, AT3G19800, Hop3, AT4G01410, GATA13, AT1G44010, RMA1, AT2G12650, AT4G30250, AT1G36732, RHA1,
FMO1, AT3G04130, AT5G60630, LCR, HDA3, AT3G29772, DHAR1, RBL12, GRP4, AT1G54820, TT2, AT2G33260, AT1G56190, SUVH6, AT4G16720, AT1G36445, AT3G09020, ENT7, FD3, emb2735, AT1G72390, SYP125, AT3G18620, AT1G09160, AT1G19860,
DREB26, AT3G55677, AT1G47606, SNRK2.2, AT2G26160, RAP2.7, AT4G38690, ATCHX1, ABCF5, AT2G36854, AT2G11640, FWA, PBP1, SPL11, AT4G15150, AT1G53625, AT1G43940, AT3G58610, AT5G41620, AT1G47946, Kin3, LAC12, AT5G39220, BGLU16, AT1G72855,
HAM1, AT1G29660, AT1G43720, AT1G21010, AT3G48550, AT3G53010, PUP4, JAL34, AT4G16444, ACA9, AT3G05770, AT5G60160, AT1G50590, AT1G01670, IBR5, AT3G25700, RALFL27, AT1G13448, AT1G01800, AT1G80000, KUP5, CRY1, MYB305, AT1G23960, AT1G69140,
AT3G61290, PFK5, TAS3, CNGC17, AT2G14000, CYP96A3, AT2G19130, LUP5, AT5G46080, RALFL31, AT4G14622, U49.1, OPT3, AT2G44200, IDA, AT5G33432, AT3G43654, TET13, AT3G15570, UBC22, AT1G80800, AT3G46500, AT1G50930, CWLP, BGLU22,
RAP2.10, AT3G16070, AT3G46270, AT5G57785, AT1G76920, AT3G14500, ANAC087, SEP2, TBL19, AT1G64625, TAF5, AT1G05061, AT5G50970, AT5G64130, AT5G08250, TBL38, TRP1, SAG13, MYB107, AT2G10232, GIP2, AT1G14225, AT2G27229, AT1G07795, AT3G30744,
AT4G03913, PHT1;2, AT3G05910, AT2G07740, AT3G57420, BAM1, AT3G01660, AT5G35870, SBE2.1, AT5G15265, AT1G64870, TLP11, AT3G53100, AT1G03640, AT4G10430, AT5G49680, AT5G24680, AT2G27710, AT5G28671, AT1G73090, RR2, AT1G64405, AT2G37050, AT1G71910, AT1G44820,
MIR390a, AT2G13175, AT2G14840, AT1G68620, AT4G34600, APC2, ACO2, AT2G28360, AT3G50400, AT5G28050, AT1G26970, AT1G68470, AT3G42440, RCI2A, AT3G43230, AT5G37740, AT3G09800, AT2G14190, AT2G03505, AT2G04770, TOPP9, ETC2, AT4G32378, AT1G20800, AT1G49290,
AT4G12050, AT5G61800, EDA36, AGP18, AT1G16860, MIR838, STO, AT3G06750, AT1G80690, AT5G45280, KCO2, HAC5, AT3G43583, AT5G53220, AT5G10630, AT5G37795, APRL4, AT5G66590, AT4G26310, ATOEP16-2, CYP94B2, AT3G15700, AT5G45210, PFK1, AT3G08840,
AT5G53650, AT5G22590, AT2G43800, AT2G12050, BGLU40, AT2G20635, AT4G06672, GC2, NAC060, AT2G41945, AT1G72540, AT1G27671, AT5G16860, LCR36, AT1G28120, AT1G32030, AT3G30885, ATERDJ2B, AT3G43750, AT2G35810, AT4G36500, AT3G06590, MIR163, AT5G04920, AT3G46570,
AT1G11170, AT1G33940, AT5G67130, REV, AT5G28143, AT1G67875, AT1G69590, AT3G59590, AT1G06580, ANT1, AT3G13140, AT5G18740, DOF4.7, AT5G57790, AT4G17940, AT2G06080, AT1G43886, NRPD2A, APC10, AT3G13040, AT5G40595, AT1G13990, LTP, AT5G20110, AT1G51380,
BME3, NOP56, AT59, PYRD, LCR25, AT2G12000, TRM27, AT5G42635, CYP96A8, AT1G52420, AT5G11070, AT5G49120, AT3G08960, PDLP6, HYH, EXPA14, AT5G51812, ZAC, AGL12, AT1G20400, AT5G22792, AT4G29310, ADPG1, AT5G15140, AT3G56480,
AT1G79910, AT3G07540, AT3G29220, MHK, CSLC12, AT2G39630, IQD12, ABCA2, ARI7, MIR166f, AT5G31412, Tudor2, AT2G42388, SLY1, P5CS1, AT1G62310, AMT1;3, KCS21, AT3G45620, CYP82F1, AT2G27790, AT3G26460, PEN3, AT5G65445, AT1G14570,
AT5G47225, AT5G52890, AT1G57790, AT1G25550, AT5G56480, MSRB9, AT1G60750, AT3G43158, AT1G79600, AT4G06550, SCAR2, AT2G20463, AT2G41400, AT5G50040, AT3G53740, UGD1, AT4G16060, AT1G08230, AT4G04693, QRT2, AT4G25845, AT1G63520, AT1G80520, AT1G05920, AT1G47765,
ABCG37, NF-YA3, AT1G48430, AT3G21910, AT3G16350, AT3G39935, AT5G11650, MIR170, SKS2, AT1G50440, AT3G48745, AT4G34690, AT3G07950, GT2, MHX, AT5G46490, AT5G64650, AT4G15520, AT2G37320, LGT9, HUA1, CID12, AT5G63680, ALY1, AT1G76670,
AT5G46070, AT1G45207, AT4G31930, NHX5, AT4G24060, AT2G33760, AT4G08136, AT1G30990, CKI1, AT4G32295, AT1G75600, GPT1, AT5G14360, AT5G09462, AT5G13590, AT2G30600, AT4G39170, LEA7, AT3G28900, SWEET9, AT4G25719, ABCI16, AT1G62981, AT2G46640, AT1G48640,
AT5G46710, PGLCT, AT3G03980, AT1G16760, AT5G65960, AT4G24590, PUB39, AT2G40560, AT1G76120, AT5G02760, AT1G42700, COPT3, AT3G21330, AT5G24600, AT3G49000, AT1G27120, AT1G63010, AT3G50680, AT1G24300, AT5G35180, CYP71B22, CKX3, CYCA2;1, AT5G26590, AT4G03824,
HXK2, NCED3, AT5G57070, AT5G24620, HAT3, AT1G12250, A/N-InvD, AT2G23067, AT4G14620, AT4G14190, AT5G33280, AT2G42330, CLE14, AT5G57960, EDA2, AT3G21470, AT5G39520, AT4G19239, ROP2, ABCB15, AT4G07510, ATL63, AT4G37690, SHM7, DND1,
ESL1, AT1G63140, DOF4.3, AT1G11160, AT5G39980, PI4K GAMMA 4, AT4G28890, AT3G07460, AT3G09200, KEA1, AT3G42700, WUS, AT1G36490, AT5G37351, AT5G37440, GLR2.6, AT2G46670, COPT2, AT1G26470, PTF1, MYB68, TIM, LINC1, GONST2, AT3G22870,
AT1G21738, SK 11, CCR2, AT1G61353, AT5G15050, AT3G28710, AT2G29660, MIR2111b, AT5G55970, CMT1, AT1G43777, PBS1, AT4G32560, AT5G65676, AT2G43370, AT5G28056, CRR4, UGT78D3, AT1G07615, AT4G27340, PTL, AIR3, AT1G06980, AT2G44830, AT4G10260,
AT5G13240, AT4G19860, AT1G66130, AT3G24820, CW14, AT5G35932, CYT1, AT2G32910, ECB2, AT1G34041, AT2G36090, AT1G50270, EMB1025, RLP49, AT2G45710, AT5G12450, AT1G49350, AT2G11240, HOS3-1, GSR2, ABCI8, AT4G21720, SPT16, AT5G59190, AT5G66310,
ATM2, AT5G61040, AT2G05935, AT1G15740, AT5G15200, AT1G24062, SEP4, NRAMP6, LBD26, AT5G57391, YUC5, UNE16, PLC1, AT5G47290, AT2G33620, AT2G06860, AT2G39782, WES1, AT5G33250, AT3G51057, NRT1.1, AT2G41480, AT1G04910, AT5G39390, AT5G60945,
CYP88A3, AT5G15810, AT4G14251, EDS16, UCP5, AT2G25185, AT1G68730, WRKY10, AT1G63820, AT1G17780, AT3G06090, GLT1, AT1G53380, AT1G12540, SFGH, AT2G33490, CEP1, AT3G53630, AT1G26762, CLL2, AT4G33070, AT1G75880, KNU, AT5G55340, PRA1.G2,
RAN1, AT3G15980, AT2G16340, AT3G33071, AT1G09750, AT3G25600, AT1G21960, AT1G23510, MGT1, AT2G30120, AT2G23790, AT4G12490, AT1G04985, RPF1, AT5G35320, AT5G05400, AT5G59020, SOS2, AT4G05584, AtS40-3, MBAC1, AT1G22460, AT4G04750, Tic62, RHA2A,
AT5G35344, CBL2, FOP1, AT1G60630, LUP1, LSH6, AT5G07960, ABR1, GL2, AT3G10912, AT2G43690, AT1G09660, MEF3, ACS11, AT1G49030, AT4G36000, AT4G19890, JAL31, AT4G08134, RLP6, AT3G03440, EX1, EXL3, AT3G52360, HAL3A,
AT5G57123, AT5G42430, AT4G27657, AKN2, ML1, ERF8, AT1G10020, AT2G35615, AT5G26673, ALG3, AT1G76878, AT3G13240, AT1G61610, AT3G32897, AT5G17190, AT1G49938, HMGA, AT2G39790, AT5G41835, HUB1, EBF2, AT4G36460, AT5G49280, AT3G11773, AT1G02681,
AT4G17990, AT5G18490, FBA7, AT1G09245, AT3G44450, AT1G61165, ATI2, AT5G37980, AT3G58340, AT2G19385, AT4G39110, FRI, AT2G05280, AT5G66150, AT3G09040, AT1G62935, AT3G56610, AT5G64380, AT3G46920, AT1G59740, AT3G50560, CIPK19, AT4G06549, AT3G19690, AT5G22080,
AT3G13061, AT4G08540, CCD8, AT3G54800, NAP12, AT2G42720, AT1G19880, PCNA1, AT4G23680, PGSIP5, KNAT4, UBP4, AT1G74940, FLA16, IAA7, AT4G36080, RBE, AT1G50920, AT3G07660, AT1G71090, XTH10, AT3G42057, AT4G06642, ATG8E, AT1G23350,
CYCP4;3, AT4G17260, MOS1, AT2G28050, AT1G26270, DBE1, AT5G04267, AT5G26690, AT1G67150, AT4G38401, AT1G56050, AT4G35263, TPD1, AGL26, SPDS1, NADK2, AT3G62080, PIP5K1, AT2G07310, AT5G17000, BIM2, AP19, AT2G06230, AT2G46490, AT1G36095,
TPR1, FD1, AT4G21895, CBSX3, GLK2, bHLH11, AT5G65340, AT3G60245, AT5G28928, AT4G09070, BRM, arpc2b, SCRL1, AT4G02230, AT4G39140, AT1G22110, AT2G35658, AT3G55640, AT1G69430, AT5G65040, AT5G42560, MAPKKK18, AT2G23540, SDR4, AT1G29250,
AT1G60310, AT5G35073, CINV2, ZFP8, AT4G22760, AT4G01490, AT4G15990, AT5G13250, AT5G15260, AT1G73750, AT2G21550, AT2G39410, RLP13, XI-I, AT1G35170, AT4G07580, AT1G14480, EME1B, TPI, SPK1, NCED9, ATNTT2, AT3G58030, AT3G30170, AT2G33370,
AT5G38780, AT3G02070, AT5G27965, AT1G35780, AGL87, AT2G22802, AT1G17930, AT3G30737, AT5G66817, AT1G31430, CAD6, JRG21, TPS1, AT4G32970, QRT3, AT1G52750, AT1G48280, AT4G01335, AHP4, CXE16, LRL1, AT1G31130, AT1G56520, SEN1, AT3G55720,
AT5G16610, RP1, AT3G14840, AT1G72140, AT5G52650, AT5G02615, AT3G11415, MIR165a, AT3G44170, AT1G28350, WRKY12, BGLU46, LAC13, GBF6, AT5G40310, AT2G04080, MYC2, AT1G11060, AT3G16117, AT3G42710, AT5G49420, AT4G37860, SHOT1, SEU, AT4G03813,
AT3G45900, AT5G37520, bZIP44, AT3G59180, AT1G28160, AT2G34110, AT2G28401, EXPA1, AT5G58900, FUS3, AT2G06500, AT5G10110, ASD2, AT2G34123, KCO5, AT1G49140, LCR47, AT4G35220, AT4G30020, AT3G44610, RSZ22, AT2G37020, AT2G31215, AT4G13600, AT1G66070,
AT1G64107, AT5G27160, AT5G61997, AT4G23730, AT4G02110, AT5G13070, SK32, AT3G16280, MAC5B, AT1G34050, NAM, KNAT1, ABCG17, AT1G75510, AT1G51320, AT1G77655, CIPK5, BOU, AT2G34100, RAD51B, MYB21, XIC, AT4G33060, CYP72A14, AT1G68230,
AT1G76240, AT2G27900, AT3G23680, SNRK2.3, AT2G13590, SAT32, AT3G62900, AT1G32910, AT2G11180, AT1G73550, AT3G25510, AT5G62280, SWEET11, IQD22, WRKY69, AT2G18980, AT2G11462, GMI1, LDL2, RTNLB13, PEPR2, AT1G44941, RAP2.4, TGA1, AT5G65274,
A/N-InvA, PnsB5, GulLO5, AT5G58330, AT3G54802, AT5G11680, GAMMA CA1, AT1G21150, GRV2, AGL16, IPT5, AT1G47610, AT5G12220, AT1G48830, TCP14, AT4G10500, PDF1.5, VTC5, GT72B1, TMO6, AT1G53640, PMT5, ALA1, ADF2, AT3G20650,
DXPS1, AT2G15610, AT1G11320, AT3G60680, CRU2, AT2G43490, AT3G62510, CLE45, AT2G18480, AT2G18410, AT5G45350, G-TMT, CALS5, EMB3127, AT4G28440, AT5G22730, AT2G23650, AT5G41870, AT5G37150, AT5G10504, AT1G50603, AT1G24600, UMAMIT47, RCAR3, ATCSLB05,
AT1G72160, AT5G57830, AT3G10910, GPX7, AOX1A, AT1G02070, AT2G14990, AT2G37700, MUB6, AT1G71110, AT2G01690, AT1G05310, MCT2, AT3G22290, RCK, PP2AA3, AT2G36792, UBQ6, ILP1, AT2G16620, AT3G42900, AT5G63190, AT4G18060, ECT7, AT3G07200,
AT2G18600, AT2G17110, AT1G31840, CID13, ARPC3, AT3G28350, AT5G35777, GH9B13, MIR166e, AT4G13620, AT4G21880, AT3G16600, AT5G19270, AT1G56490, emb1967, AT3G28330, AT4G03290, AT2G11880, AT2G41990, AT3G05990, AT4G38215, AT2G30020, AT5G63120, AMP1, AT1G23037,
AT3G16160, ACS2, UMAMIT46, SDG11, AT5G45720, AT2G18850, AT5G63225, AT4G32924, AT2G42100, AT1G72430, MEK1, AT1G63580, AT4G33905, AT2G28671, AT1G50330, AT1G34030, XIK, ARP6, MYB55, AT4G28650, AT1G21480, STRS2, AT4G16748, VSR4, AT3G29205,
AT3G47160, AT1G50110, MIR160c, AT2G04280, CKX7, ABF3, AT3G17060, AT2G12330, MIR822, AT5G50150, AT5G05598, AT3G16210, AT5G05910, AT3G16840, AT2G31218, AT3G26530, AT5G37950, SIM, SDG25, AT1G66210, VHA-A1, AT1G55260, VDAC1, AT1G73340, GLR2.8,
AT4G36600, AT3G18930, CIPK8, RecQl3, AT5G19100, AT4G08345, AT5G28469, SPL, AT1G05990, AT5G05230, AT1G68280, AT3G27590, AT2G42310, TRFL9, AtIPCS1, MTO2, AT1G32583, SR1, AT2G05642, AT1G19397, AT2G35840, AT1G03260, AT2G25280, RBX1, SQE3,
AT3G45180, EP1, RABC2A, SAUR36, AT4G32640, AIB, PGR7, SRFR1, AT3G05070, AT3G20990, UEV1D-4, AT5G13200, AT1G26930, EMB1895, AT1G70250, DFD, AT5G47700, AHG11, AT4G38040, AT1G25230, AT3G01890, AGL93, AT1G75960, CSY1, AT5G64820,
AT2G35470, AT2G26490, AT3G57030, AT5G64430, ATCES1, AT5G48800, RMI1, AT1G51402, RSL2, CSLA07, AT4G01150, AGL23, SETH5, AT2G42750, MEE20, AT4G36770, RAP2.2, AT3G51330, Y14, WOX2, SP1L3, AT3G47342, TCP9, AT1G28030, AT3G06450,
NIP3;1, AT2G38420, MPK4, CGA1, APR3, AT1G34340, AT1G28395, AT1G67160, AT1G71970, AT1G26320, AT3G29170, RABA4E, AT4G34975, AT5G46120, AT2G39110, SWEET2, AT4G00305, AT1G22170, AT1G80020, AT2G23450, Hop1, SPT, AT5G40020, AT1G03580, AT4G37950,
AT1G09230, PFK4, AT3G24670, AT3G23480, AT1G29810, cwINV4, MIR858a, RBL7, RALFL15, TCP15, AT3G21670, AT2G01680, CYCD5;1, PETC, AT3G15650, GA2OX6, RTNLB3, AT3G42727, AT5G27980, LCR19, AT1G76050, AT4G16146, AT1G22480, SCPL32, GNC,
AT1G11125, AT1G53210, AT2G41890, AT1G08910, AT2G22940, AT3G13510, AT5G35995, AT5G57750, AT1G78400, MIR867, AHP5, AT3G50665, AT5G02430, AT4G19550, UGE5, AT5G35926, AT5G27330, DWF1, ARF1, EXT3, AT1G09812, PDF2.5, AT5G01210, CDKD1;1, AT5G61370,
AT1G18900, AT3G03270, AT1G22610, AT1G73066, PRA1.B2, AT3G05700, AT3G51120, GLU2, SEOR1, AT1G74120, AT1G54740, CDG1, AT2G34370, YDA, PGM, XBAT35, TTL4, AT2G39040, AT2G26200, AT2G13480, AT5G15995, MIR402, PLP1, AT4G29270, AT5G62730,
AT5G60750, AT5G04520, AT2G14500, AT5G64190, AT2G35820, ADS1, AGP10, AT1G10350, AT1G19373, AT5G19015, MYB121, AT3G60340, AT5G15820, RR3, AT3G42433, AT1G69360, AT5G18420, DDF1, AT4G27100, SKOR, AT5G49870, AT2G05980, AT5G35610, AT5G11475, Cand3,
AT4G04925, BCCP2, FAD3, AT1G37030, AT5G52780, AT4G27450, AT2G20070, AT4G08530, NQR, PARP1, AT5G28262, AT4G01860, SMO1-1, AT5G07630, AT1G60330, BGAL12, AT1G54020, AT2G20050, ATP5, AT5G08270, AT5G55010, AT2G19755, MYB86, AT3G61790, AT3G52320,
AT2G16676, AT5G33070, LINC3, AT2G40815, AT1G36950, RALFL5, AT4G19220, AT2G13180, emb1688, AT1G80960, AT4G34670, AT3G06760, AT1G22885, SFP1, AT4G35710, AT3G45940, AT4G24410, AT5G03060, AT1G20691, SUVH1, AT3G49040, GLDP2, WIT2, AT5G09490, AT1G53935,
AVP1, AUF2, AT3G43740, AT4G30180, SEC10, AT1G72720, AT4G26542, AT3G03550, CFM2, AT4G37235, AT1G60480, MCT1, AT5G01090, UMAMIT44, CDPK9, ISU3, LAG1, LOX1, AT3G12965, emb1211, TXR1, AT3G18470, AT2G02720, AT5G38010, AT4G16900,
AT1G62835, AT1G35950, AT4G25680, AT1G59920, SSR16, WRKY45, AT1G74830, AT5G22875, AT1G76940, AT1G21220, AT5G18260, AT4G37420, MIR395d, FER2, AT2G24290, ACHT4, AT1G63850, ABCG13, AT1G75340, AT1G16950, AT1G53190, AT3G33058, AT2G46308, NAC6, AT5G19480,
SCAR4, AT3G19100, MYB73, PNT1, NSN1, FLA14, AT4G02325, GPAT9, AT3G07310, AT5G34848, RGL1, AT1G07728, AT5G16280, CHUP1, AT1G55880, FBR12, AT4G01960, HSFB4, AT5G27370, AT5G53100, LTP4, AT4G24730, AT4G02360, AT1G53350, LOG4,
AT2G04190, AT1G58122, AT2G34890, AT4G09760, AT2G35910, AT5G14520, BGAL1, AT1G28070, AT4G36090, SCAMP5, MIR160a, ASY2, AT1G58040, AT5G07580, AT5G06050, AT1G72570, AT5G32630, AT1G30310, AT5G64343, C/VIF2, AT1G09980, MYB70, AT3G53680, AT1G48490, AT3G28590,
BBX15, UGT71C1, FdC2, ATHB13, MYB57, AT5G39580, MYB95, AT3G51070, AT4G18520, AT1G16170, AT5G39630, AT1G48870, AT3G57950, AT2G37610, TBL13, WRKY75, AT5G59470, AT1G27695, LOG1, MES10, AT1G04300, ZIP6, ZPR4, ACO1, AT2G44600,
AT1G69485, CDT1B, AT1G26620, XND1, AT4G39720, TPS4, AT2G37435, AT2G04090, SCRL14, AT1G59950, AT5G28180, CYCB2;4, AT1G69900, AT2G18740, AT2G03900, AT4G33740, AT5G39730, AT5G42210, AT3G04050, AT1G29090, AT1G12020, LCR13, SCPL9, ATMDAR2, AT2G20362,
RPP4, ACA8, AT5G28280, AT5G52940, AT1G49210, PDC3, AT5G50330, AT2G27830, AT5G10890, AT1G64430, AT3G45700, AT5G12323, AT1G66855, AT5G15780, DEAR2, P5CR, AT3G19360, AT5G63087, AT5G10730, RTE1, BBX18, AT5G34858, AT3G30705, OFP2, MED9,
LCR81, AT5G64816, ASML2, G6PD3, DCAF1, AT5G25265, AT4G19500, AT4G26380, AT1G68400, AT2G25697, GLYR1, AT3G18773, NPY4, AT3G33530, AT4G16835, AT2G39560, ZCF61, AT2G01330, PDE312, AT2G12400, ERF14, AT2G39725, AAP4, MOT2, AT1G78260,
BRU6, AT4G33960, MIR391, AGP30, ST2B, AT5G19170, AT2G44940, PMSR2, AT1G23205, AT1G12010, FUS12, PREP1, AT2G21630, AT5G58375, BLH5, AT3G49820, AT4G11770, AT5G60310, AT5G40460, NPQ7, AT4G30770, AT2G14060, AT2G45695, NADP-ME2, AT4G12740,
AT5G31821, AT3G19055, ABA2, FLC, AT5G66840, AT2G36650, BRH1, AT1G67120, AT4G29930, AT4G29735, IRT3, AT1G30580, AT4G20200, UBP16, EMB976, AGK2, AT5G45960, YY1, F8H, EXL4, HMGB1, AT1G19110, AT2G10970, AT1G50020, FP3,
MYB117, AGP1, AT2G35075, AT1G52905, AT1G02650, ACO3, AT2G46360, AT5G61570, AT1G56242, AT4G22810, AT5G11910, AT3G53830, AT5G52150, AT2G15810, AT5G27290, AT2G05820, EDA11, TIL1, AT5G42840, AT3G29620, AT3G14520, AGO4, EB1a, AT5G05945, NAC047,
AT2G03690, AT1G17390, AT5G56325, AT4G19865, AT5G47970, AT3G21960, AT4G19430, AT1G33607, ZIP5, AT2G44065, AT5G11080, CYP82C4, AT1G31835, MYB40, AT1G43630, LSU1, TIL2, ZFHD1, AT4G35025, AT5G18760, AT1G71300, AT1G61920, CYP714A2, AT4G25930, AT5G28824,
AT1G25500, AT4G05620, AT4G29090, AT1G22230, XTH26, AT2G13080, AT1G43665, NF-YC11, AT2G31800, SCE1, AT1G56060, PIP2A, SCL14, AT4G18823, AT5G06470, AT3G29830, WNK7, AT2G33360, AT3G50230, HTB9, AT5G53830, AT1G28580, D-CDES, AT2G06845, AT4G18260,
BAG4, AT5G28040, AT1G76405, AT5G67220, AT1G71180, AT2G28315, AT4G13840, AT5G23840, AT3G53190, AT5G26800, AT5G49665, SDR1, AT4G37920, AT1G50740, XCP2, AT3G44091, AT5G23890, Hsp70-2, AT3G50280, AT3G59170, AT5G10160, AT4G26650, AT4G30380, AT3G28040, FYPP3,
SQD2, AT3G09830, AT3G09970, PSS1, AT1G09645, AT1G62510, AT4G05150, XTH2, FEI1, AT5G46780, AT3G28321, AT4G16165, AT1G77932, TOPP6, AT5G23520, AT4G36197, AT2G39590, ATERDJ3A, TOM1, AT2G30460, AT4G36210, ABCG4, AT3G28295, MYB37, AT3G53402,
AT1G58280, AT1G70870, AT3G45110, CPK16, POK2, AT1G06330, OEP7, AT1G54905, TRM20, AOC3, IBS1, AT3G61020, AT1G12100, XRCC4, UMAMIT17, AT1G30630, RHS8, PAS1, PGK1, BAP2, KCS1, AT2G06922, AT4G32350, MIR160b, AT2G39530,
AT3G28200, AT5G51410, CAM8, IPT8, AT1G41860, AT4G24290, HB-3, BLH8, AT4G03876, AT5G38690, HDG8, AT2G25605, ASG1, BI1, AT4G05553, AT5G64552, MIR173, AT1G34680, CKX2, AT2G10150, AT2G31945, UGE1, AIL6, AT1G22270, PUB14,
AT5G37360, AT2G35850, AT2G21430, AT1G63810, AT5G08630, MAPKKK19, AT4G32860, AT4G30260, PHO1, SPL7, GF14 PHI, AT5G42405, ORP1C, GRP19, AT4G34265, AT5G50290, AT5G25200, AT5G35732, MYB110, AT1G36942, AT5G42200, AT5G57460, AT3G33055, GSTU19, AT3G44240,
AT3G18950, GH9C3, AT1G31310, AT2G39805, AT3G18170, AT1G60760, CIPK21, MEE55, TLP10, AT1G55550, APK, AT2G15600, AT5G06750, CAT6, AT1G01320, AT3G21100, AT4G03670, WRKY31, DCP1, NSF, AT1G47410, AT5G57480, AT5G09580, ACS12, AT4G31960,
HSFB3, AT1G70820, RRP4, QWRF4, RABG1, CRK22, CER1, AT5G53820, HDT4, AT4G23520, AT1G32190, SAL2, MEF18, LACS9, BGAL9, AT1G56020, MYB61, LCR43, AT3G55700, LOG6, AT4G21930, AT3G29781, AT1G18265, AT5G29029, AT4G31350,
AT5G16220, AT1G80230, AT5G42360, GUT2, AT1G03590, ALMT1, AT2G14880, AT5G09975, AT4G28340, ORP2B, AT3G22800, AT1G06060, AT3G58930, AT5G55650, AT2G01667, AT2G06280, CIB1, AT3G23270, OPR2, AT2G20280, AT3G16680, AT3G20015, WPP2, NRB4, LIG6,
AT1G25530, AT1G03030, NAS4, AT1G36730, GATL3, CUE1, AT1G55604, AT1G48530, OMTF3, AT5G35580, PIRL5, AT4G24350, AT3G04500, AGL44, AT1G35330, TBP1, AT1G44050, SCAMP3, AT3G31908, SNRK2.7, AT1G09010, LNG2, AT3G32904, KRP6, CPK1,
ABCI14, PAP2, GTG2, AT2G43445, BAS1, GBF4, AT2G04180, AT2G18370, AT2G20690, UCN, AT3G63233, AT2G36220, AT1G56620, AT4G27595, WRKY55, AT5G20840, AT5G61680, AT1G77730, MLO12, AT1G04090, FRD3, AT3G22550, BEN1, AT2G06880, AT2G20470,
ABS2, HWS, SK13, RPS5B, AT5G52710, GRL, AT2G18540, GPAT8, FD, AT5G23235, AT2G38950, AT3G55760, emb1187, AT3G11130, AT1G43765, CBL9, AT1G70720, AT3G57540, CXE17, AT5G01215, AT2G19060, AT2G17970, AT1G23440, AT4G16430, AT5G40645,
AT3G17520, AT5G06350, AS1, AT5G57610, CAT2, SAC9, AT3G47875, AT2G04300, DER1, AT2G30430, AT3G03290, AT5G28660, AT1G03610, AT5G24220, AT5G34852, SOFL2, AT5G52065, AT1G28390, AT2G12660, AT1G12570, AT3G17110, HA5, AT5G23100, ABCG9, AT2G47690,
AT5G37476, CYP71A12, NF-YA5, PP2-A8, AT1G40104, AT3G43955, WNK2, AT4G13630, LAS, AT5G35607, AT1G77600, CYP71B20, AT4G23090, AT4G28430, AT3G44212, HB21, AT5G47530, AT5G18430, MYB13, AT2G36430, AT4G31060, emb2739, AT1G11630, AT1G27540, AT2G33780,
AT1G52470, AT3G51290, AT5G59480, AT5G15546, AT1G51030, WOX5, XBAT32, PATL1, NF-YA1, GLL22, CYS2, AT4G17453, AT1G16570, AT2G33160, CYP71B2, PSBY, STOMAGEN, AT5G60050, AT1G10220, DMS11, DML3, AT1G44094, AT2G44920, AT5G37880, AT5G13225,
AT3G18840, AT5G60380, AT2G10500, AT2G38570, AT1G67850, AT3G13432, AT1G72790, DEG5, TBL7, AT2G19790, AT2G47740, PIT1, PCR2, SSP, AT4G09490, AT3G01202, AT3G56330, WAG2, AT3G10260, AT5G55896, GEA6, AT4G27850, ALA2, AT2G47500, AT5G66650,
RPL3P, AT1G67750, CNGC18, AT1G68500, AT5G28405, SDG29, AT2G23330, AT3G32917, 4CL1, YUC8, AT2G34610, AT3G43590, CCL, AIP3, CXIP2, DEL1, AT1G35190, PEN2, AT3G16660, SLY2, AT3G59390, AT2G38180, D6PK, CRTISO, ELP,
PIL6, AT4G17690, SCL5, AT3G59210, AT1G66345, AT5G39380, AT1G52780, AT1G27050, AT5G66985, MUG2, IBH1, ATCSA-1, MAKR1, OBP2, PYL13, SERAT2;1, AT1G21630, AT1G74750, ESR1, GH9B1, GBF1, AT3G51050, AT1G19190, AT5G03795, AT3G11370
